# eye pigment granule organization

Organism: Drosophila melanogaster
Source: Gene Ontology annotations
Aspect: biological process
Evidence codes: IBA biological aspect of ancestor; IMP mutant phenotype; NAS non-traceable author statement

A process that is carried out at the cellular level which results in the assembly, arrangement of constituent parts, or disassembly of intracellular pigment storage granules in the eye.

Genes annotated directly (18):
- Torsin (torsin): involved in, IMP PMID:16967506
- Blos4 (Biogenesis of lysosome-related organelles complex 1, subunit 4): involved in, IMP PMID:20015953; NAS PMID:20015953; IBA
- Blos3 (Biogenesis of lysosome-related organelles complex 1, subunit 3): involved in, NAS PMID:20015953
- dor (deep orange): involved in, IMP PMID:10549280
- Blos2 (Biogenesis of lysosome-related organelles complex 1, subunit 2): involved in, NAS PMID:20015953
- Muted (muted): involved in, NAS PMID:20015953
- B-H2 (BarH2): involved in, IMP PMID:1346120
- g (garnet): involved in, IMP PMID:9303295
- Pldn (Pallidin): involved in, IMP PMID:20015953; NAS PMID:20015953
- Dysb (Dysbindin): involved in, IMP PMID:20015953; NAS PMID:20015953
- ca (claret): involved in, IMP PMID:15289618
- Rab32 (Rab32): involved in, IMP PMID:15289618
- car (carnation): involved in, IMP PMID:10549280; IMP PMID:19158398
- B-H1 (BarH1): involved in, IMP PMID:1346120
- Vps16A (Vacuolar protein sorting 16A): involved in, IMP PMID:16046475
- Blos1 (Biogenesis of lysosome-related organelles complex 1, subunit 1): involved in, IMP PMID:20015953; NAS PMID:20015953
- Rab2 (Rab2): involved in, IMP PMID:28483915
- Snapin (SNAP associated protein): involved in, NAS PMID:20015953

Complexes and other annotated entities (1):
- BLOC-1 complex: involved in, NAS PMID:20015953

Identifier: GO:0008057
Synonyms: eye pigment granule organisation
Parent terms: is a pigment granule organization
